# manganese ion binding

Organism: Homo sapiens
Source: Harmonizome dataset GO Molecular Function Annotations 2025
Set type: molecular function
Association: gene-molecular function associations from curated gene annotations
Measurement: association by literature curation

Interacting selectively and non-covalently with manganese (Mn) ions. (Gene Ontology, GO_0030145)

Genes (53):
ABL1, ABL2, ABO, ADCY2, ADPRM, ARG2, ATP13A2, ATP2C1, B4GALT1, B4GALT7, DYRK2, ENDOU, EXD2, FAM20C, FEN1, GALNT1, GALNT2, GALNT3, GYG1, HMGCL, IDI1, IMPA1, LARGE1, LARGE2, LONP1,
MGAT5, MGAT5B, MOGAT1, MOGAT2, MPPE1, MPPED2, MTPAP, NEK4, NUDT16, NUDT3, NUDT8, PAPOLA, PCDHB16, PCK1, PCK2, POC1B-GALNT4, POMGNT1, PPM1K, PPM1M, PRIMPOL, SOD2, TDP2, TINAGL1, WRN, XPNPEP1,
XPNPEP3, XXYLT1, XYLT2

Link: http://amigo.geneontology.org/amigo/term/GO:0030145
